gga-miR-145-5p
Gallus gallus, miRDB v6.0

Method: targets predicted by MirTarget, scored from 50 to 100; a score above 80 is most likely real

Predicted targets, score 80 to 90 (122):
ANGPT2, ANKFY1, ANP32B, ARHGAP12, ARHGAP21, ARL5B, ATF1, ATP10B, BORCS7, BPTF, C19orf12, CAMK2D, CARMIL1, CCNE2, CCSER1, CLEC16A, CLOCK, CPEB3, CPSF6, CTNND1, DENND5B, DLC1, DMTF1, DPM2, DUSP6,
ECE1, ELAVL1, EPHA4, EPS15, ERICH5, ERLIN1, EYA3, FAM135A, FGD6, GABRA2, GALNT1, GATAD1, GATB, GID8, GKN2, GLIS1, GLIS3, GMFB, HABP2, HACD2, HAPSTR1, HMGB1, HTRA1, ITPR2, KIF1B,
KIF21A, L3MBTL4, LOC769317, LPAR6, LPIN1, LYST, MEGF9, MICU2, MKX, MPZL1, MSANTD1, MYCT1, NIPA1, NR2C2, NTN4, NUAK2, ORAOV1, OSGEPL1, OSGIN2, PACC1, PHACTR2, PNRC1, PODXL, PPP1R13B, PPP4R2,
PRKX, PROKR1, PTPN2, RAB11FIP5, RAB14, RAB43, RAB4A, RAB9B, RBM48, RIMS1, RREB1, RTN4R, RUFY3, SCAMP4, SCNN1G, SELENOI2, SEMA5A, SEMA5B, SENP2, SERINC5, SERPINB6, SFRP4, SIK3, SLC1A3, SLC25A26,
SLC35F5, SNTB1, STAM, STEAP2, STT3B, SUN1, SYTL3, TBC1D15, TMEM185B, TPPP, TRIM2, TRIO, TUFT1, VIPR1, VIRMA, VPS37B, VRK1, WDR33, WDR41, WDR53, XKR6, ZFHX4

Predicted targets, score 90 to 100 (89):
- ABHD17B (abhydrolase domain containing 17B)
- ABHD17C (abhydrolase domain containing 17C)
- ACSL4 (acyl-CoA synthetase long chain family member 4)
- ACTB (actin, beta)
- ACTG1 (actin gamma 1)
- ADD3 (adducin 3 (gamma))
- ANKRD28 (ankyrin repeat domain 28)
- AP2B1 (adaptor related protein complex 2 beta 1 subunit)
- ARHGAP6 (Rho GTPase activating protein 6)
- ARL2BP (ADP ribosylation factor like GTPase 2 binding protein)
- ARNTL2 (aryl hydrocarbon receptor nuclear translocator-like 2)
- ATAD5 (ATPase family, AAA domain containing 5)
- ATXN2 (ataxin 2)
- BOD1 (biorientation of chromosomes in cell division 1)
- BPGM (bisphosphoglycerate mutase)
- BTBD1 (BTB domain containing 1)
- CABP1 (calcium binding protein 1)
- CACHD1 (cache domain containing 1)
- CAMK1D (calcium/calmodulin dependent protein kinase ID)
- CAMSAP2 (calmodulin regulated spectrin associated protein family member 2)
- CIITA (class II major histocompatibility complex transactivator)
- COA5 (cytochrome c oxidase assembly factor 5)
- COL11A1 (collagen type XI alpha 1 chain)
- CORO2B (coronin 2B)
- CREB5 (cAMP responsive element binding protein 5)
- CRTC1 (CREB regulated transcription coactivator 1)
- CRYL1 (crystallin lambda 1)
- CYR61 (cysteine rich angiogenic inducer 61)
- DAB2 (DAB adaptor protein 2)
- DDTL (D-dopachrome tautomerase-like)
- DERL2 (derlin 2)
- DOCK9 (dedicator of cytokinesis 9)
- DPT (dermatopontin)
- ELK4 (ELK4, ETS transcription factor)
- ELMO1 (engulfment and cell motility 1)
- EPB41L5 (erythrocyte membrane protein band 4.1 like 5)
- ERG (ETS transcription factor ERG)
- ERN1 (endoplasmic reticulum to nucleus signaling 1)
- FAM89A (family with sequence similarity 89 member A)
- FLI1 (Fli-1 proto-oncogene, ETS transcription factor)
- FLNB (filamin B)
- FRMD6 (FERM domain containing 6)
- GABARAPL1 (GABA type A receptor associated protein like 1)
- GABARAPL2 (GABA type A receptor associated protein like 2)
- GAPVD1 (GTPase activating protein and VPS9 domains 1)
- GOPC (golgi associated PDZ and coiled-coil motif containing)
- GSTT1 (glutathione S-transferase theta 1)
- KCNA4 (potassium voltage-gated channel subfamily A member 4)
- KCTD4 (potassium channel tetramerization domain containing 4)
- LANCL3 (LanC like 3)
- MAGI2 (membrane associated guanylate kinase, WW and PDZ domain containing 2)
- MKL2 (MKL1/myocardin like 2)
- MTUS1 (microtubule associated tumor suppressor 1)
- MYO5A (myosin VA)
- NARS (asparaginyl-tRNA synthetase)
- NAV3 (neuron navigator 3)
- NCAPG2 (non-SMC condensin II complex subunit G2)
- NEDD9 (neural precursor cell expressed, developmentally down-regulated 9)
- NUAK1 (NUAK family kinase 1)
- PLA2G4A (phospholipase A2 group IVA)
- PPP1R9A (protein phosphatase 1 regulatory subunit 9A)
- PPP3CA (protein phosphatase 3, catalytic subunit, alpha isozyme)
- PREX2 (phosphatidylinositol-3,4,5-trisphosphate dependent Rac exchange factor 2)
- PTPN12 (protein tyrosine phosphatase, non-receptor type 12)
- PXN (paxillin)
- QKI (QKI, KH domain containing RNA binding)
- RAB11FIP4 (RAB11 family interacting protein 4)
- RASA1 (RAS p21 protein activator 1)
- RASA2 (RAS p21 protein activator 2)
- REV3L (REV3 like, DNA directed polymerase zeta catalytic subunit)
- RNF170 (ring finger protein 170)
- SEMA3A (semaphorin 3A)
- SEMA6A (semaphorin 6A)
- SMAD5 (SMAD family member 5)
- SNX27 (sorting nexin family member 27)
- SNX8 (sorting nexin 8)
- SRGAP1 (SLIT-ROBO Rho GTPase activating protein 1)
- SRGAP2 (SLIT-ROBO Rho GTPase activating protein 2)
- SYNE3 (spectrin repeat containing nuclear envelope family member)
- TIAM1 (T-cell lymphoma invasion and metastasis 1)
- TLL1 (tolloid like 1)
- TMEM135 (transmembrane protein 135)
- TNFRSF11B (TNF receptor superfamily member 11b)
- TPR (translocated promoter region, nuclear basket protein)
- U2AF1 (U2 small nuclear RNA auxiliary factor 1)
- UBE2W (ubiquitin conjugating enzyme E2 W (putative))
- USP31 (ubiquitin specific peptidase 31)
- VPS26A (VPS26, retromer complex component A)
- ZFYVE9 (zinc finger FYVE-type containing 9)

Transcript models since retired from RefSeq, score 80 or more (118):
XM_416699, XM_015275207, XM_416661, XM_416018, XM_015290030, XM_015275747, XM_015276224, XM_015284690, XM_004938382, XM_015301808, XM_416734, XM_015294043, XM_015275740, XM_015282141, XM_015290354, XM_015297522, XM_015280426, XM_015290692, XM_015276057, XM_015290596, XM_015282170, XM_015276069, XM_015292224, XM_015290033, XM_015276047,
XM_015299657, XM_417073, XM_015300252, XM_004936518, XM_015288656, XM_015275744, XM_015292223, XM_015285483, XM_015279902, XM_015275215, XM_415936, XM_015280430, XM_015300256, XM_015290563, XM_015282842, XM_015278388, XM_015290566, XM_015278614, XM_015279888, XM_015276092, XM_015282267, XM_004937316, XM_015299670, XM_015294271, XM_015276088,
XM_015283943, XM_015282265, XM_004939917, XM_015286808, XM_004934760, XM_015276358, XM_015286809, XM_015276078, XM_015275840, XM_015290031, XM_015290564, XM_015281920, XM_004945071, XM_015289832, XM_015294275, XM_015299669, XM_015283940, XM_015282266, XM_015297523, XM_015275800, XM_015277567, XM_004936544, XM_015275206, XM_004940617, XM_015283944,
XM_015275208, XM_015292227, XM_015294276, XM_015275797, XM_015280793, XM_015293112, XM_015275798, XM_015281968, XM_015275742, XM_015283362, XM_015277249, XM_015290565, XM_015282841, XM_015275741, XM_015290569, XM_015279914, XM_015280432, XM_015298231, XM_015290570, XM_015294344, XM_015293968, XM_420182, XM_015276084, XM_015290568, XM_015284813,
XM_015275216, XM_015284814, XM_015284802, XM_015287339, XM_004934761, XM_015289873, XM_015290567, XM_015276082, XM_015285396, XM_015299064, XM_015294274, XM_015275746, XM_015278610, XM_015276090, XM_015301205, XM_015297521, XM_015281921, XM_015278612
